Organism: Homo sapiens
Source: Human Reference Atlas ASCT+B tables
Organ: spinal cord
References: https://doi.org/10.1016/j.neuron.2023.01.007

Gene markers (2):
- TFAP2B (transcription factor AP-2 beta)
- GAD2 (glutamate decarboxylase 2)

Cell type: Medial Inhibitory Neuron 1, spinal cord
Located in: lumbar spinal cord lateral horn
